Disease: corneal intraepithelial dyskeratosis-palmoplantar hyperkeratosis-laryngeal dyskeratosis syndrome
Species: Homo sapiens
Database: GenCC gene-disease validity submissions
Identifier: MONDO:0014089

Genes (1):
- NLRP1 (NLR family pyrin domain containing 1): moderate (semidominant, Ambry Genetics); strong (autosomal dominant, Ambry Genetics); strong (autosomal dominant, Labcorp Genetics (formerly Invitae)) PMID:27662089 PMID:31484767; supportive (autosomal dominant, Orphanet) PMID:23349227; 2 more
